Organism: Homo sapiens
Source: Gene Ontology annotations
Aspect: biological process
Evidence codes: IBA biological aspect of ancestor; IDA direct assay; IEA electronic annotation; ISS sequence or structural similarity; NAS non-traceable author statement; TAS traceable author statement

Genes annotated directly (13):
- AKR1C1 (aldo-keto reductase family 1 member C1): involved in, IDA PMID:8486699
- AKR1C2 (aldo-keto reductase family 1 member C2): involved in, IDA PMID:8573067
- AKR1D1 (aldo-keto reductase family 1 member D1): involved in, IDA PMID:7508385
- CAPN9 (calpain 9): involved in, TAS PMID:9524069
- CCK (cholecystokinin): involved in, IEA; IBA
- CYP39A1 (cytochrome P450 family 39 subfamily A member 1): involved in, TAS PMID:10748047; IEA
- DAO (D-amino acid oxidase): involved in, ISS; IEA
- GKN1 (gastrokine 1): involved in, NAS PMID:10835488
- PGC (progastricsin): involved in, TAS PMID:3335549
- PIR (pirin): involved in, TAS
- PPARGC1A (PPARG coactivator 1 alpha): involved in, TAS PMID:10585775
- PRSS3 (serine protease 3): involved in, TAS PMID:14507909; TAS PMID:2326201; TAS PMID:6698368
- SST (somatostatin): involved in, TAS PMID:6145156

Genes annotated directly: involved in, IEA (6):
- UCN2 (urocortin 2)
- CLPSL2 (colipase like 2)
- LRCOL1 (leucine rich colipase like 1)
- CLPS (colipase)
- CLPSL1 (colipase like 1)
- UCN3 (urocortin 3)

Further genes annotated to more specific terms (79):
- ABCG5 (ATP binding cassette subfamily G member 5)
- ABCG8 (ATP binding cassette subfamily G member 8)
- ADRA2A (adrenoceptor alpha 2A)
- AMY2A (amylase alpha 2A)
- AQP1 (aquaporin 1 (Colton blood group))
- AQP5 (aquaporin 5)
- ASAH2 (N-acylsphingosine amidohydrolase 2)
- CD36 (CD36 molecule (CD36 blood group))
- CEL (carboxyl ester lipase)
- CHIA (chitinase acidic)
- CHIT1 (chitinase 1)
- CHRM1 (cholinergic receptor muscarinic 1)
- CHRM3 (cholinergic receptor muscarinic 3)
- CHRM5 (cholinergic receptor muscarinic 5)
- COPA (coat protein complex I subunit alpha)
- CRACD (capping protein inhibiting regulator of actin dynamics)
- DCANP1 (dendritic cell associated nuclear protein 1)
- ENPP7 (ectonucleotide pyrophosphatase/phosphodiesterase 7)
- EZR (ezrin)
- F11R (F11 receptor)
- FABP2 (fatty acid binding protein 2)
- FOLH1 (folate hydrolase 1)
- GHRL (ghrelin and obestatin prepropeptide)
- HEPH (hephaestin)
- HRH2 (histamine receptor H2)
- HSPB1 (heat shock protein family B (small) member 1)
- HTR4 (5-hydroxytryptamine receptor 4)
- IL10RA (interleukin 10 receptor subunit alpha)
- IL17A (interleukin 17A)
- INAVA (innate immunity activator)
- KCNQ1 (potassium voltage-gated channel subfamily Q member 1)
- LDLR (low density lipoprotein receptor)
- LEP (leptin)
- LIMA1 (LIM domain and actin binding 1)
- MDK (midkine)
- MUC13 (mucin 13, cell surface associated)
- MUC2 (mucin 2, oligomeric mucus/gel-forming)
- MUC4 (mucin 4, cell surface associated)
- MUC6 (mucin 6, oligomeric mucus/gel-forming (gene/pseudogene))
- NEUROG1 (neurogenin 1)
- NMU (neuromedin U)
- NOD2 (nucleotide binding oligomerization domain containing 2)
- NPC1 (NPC intracellular cholesterol transporter 1)
- NPC1L1 (NPC1 like intracellular cholesterol transporter 1)
- NPPC (natriuretic peptide C)
- NPR2 (natriuretic peptide receptor 2)
- NR1I2 (nuclear receptor subfamily 1 group I member 2)
- PBLD (phenazine biosynthesis like protein domain containing)
- PLS1 (plastin 1)
- PNLIP (pancreatic lipase)
- PNLIPRP2 (pancreatic lipase related protein 2 (gene/pseudogene))
- RBP4 (retinol binding protein 4)
- SCT (secretin)
- SERPINA3 (serpin family A member 3)
- SI (sucrase-isomaltase)
- SLC13A2 (solute carrier family 13 member 2)
- SLC26A6 (solute carrier family 26 member 6)
- SLC26A7 (solute carrier family 26 member 7)
- SLC2A5 (solute carrier family 2 member 5)
- SLC35G1 (solute carrier family 35 member G1)
- SLC46A1 (solute carrier family 46 member 1)
- SLC4A9 (solute carrier family 4 member 9)
- SLC52A3 (solute carrier family 52 member 3)
- SLC5A1 (solute carrier family 5 member 1)
- SOAT2 (sterol O-acyltransferase 2)
- SOX9 (SRY-box transcription factor 9)
- STATH (statherin)
- STRAP (serine/threonine kinase receptor associated protein)
- TFF1 (trefoil factor 1)
- TFF2 (trefoil factor 2)
- TFF3 (trefoil factor 3)
- TIFAB (TIFA inhibitor)
- TJP2 (tight junction protein 2)
- TLR4 (toll like receptor 4)
- TLR9 (toll like receptor 9)
- TMEM237 (transmembrane protein 237)
- UGCG (UDP-glucose ceramide glucosyltransferase)
- VIL1 (villin 1)
- VSIG1 (V-set and immunoglobulin domain containing 1)

GO term: digestion
The whole of the physical, chemical, and biochemical processes carried out by multicellular organisms to break down ingested nutrients into components that may be easily absorbed and directed into metabolism.
Identifier: GO:0007586
Parent terms: is a multicellular organismal process
Child terms with annotated genes: digestive system process (72); lipid digestion (14); polysaccharide digestion (4)
